toxascariasis
Mus musculus, Rat Genome Database disease ontology annotations

A parasitic helminthiasis infectious disease that involves parasitic infection of dogs, cats and foxes with Toxascaris leonina causing damage to the lining of the intestine. The symptoms include diarrhea, vomiting and loss of appetite.

Identifier: DOID:3107
Synonyms: toxascariases
Parent terms: is a Ascaridida Infections
Evidence codes: IEP expression pattern

Genes annotated directly (1):
- Tslp (thymic stromal lymphopoietin): IEP PMID:24327787
